notochord development
Bos taurus, Gene Ontology annotations

The process whose specific outcome is the progression of the notochord over time, from its formation to the mature structure. The notochord is a mesoderm-derived structure located ventral of the developing nerve cord. In vertebrates, the notochord serves as a core around which other mesodermal cells form the vertebrae. In the most primitive chordates, which lack vertebrae, the notochord persists as a substitute for a vertebral column.

Identifier: GO:0030903
Parent terms: is a embryonic organ development
Child terms with annotated genes: notochord morphogenesis (2)
Aspect: biological process
Evidence codes: IEA electronic annotation

Genes annotated directly (3):
- COBL (cordon-bleu WH2 repeat protein): involved in, IEA
- COL2A1 (collagen type II alpha 1 chain): involved in, IEA
- ID3 (inhibitor of DNA binding 3): involved in, IEA

Further genes annotated to more specific terms (2):
CRB2 PPP1R35
